Organism: Homo sapiens
Source: Enrichr library Azimuth 2023
Set type: marker genes of a cell type
Resource: https://azimuth.hubmapconsortium.org/

Genes (9):
PPP1R1C, NR2F2-AS1, NCAM2, VIP, SLC22A3, ARHGAP18, EGFEM1P, IQGAP2, NBEA

Gene set: Motor Cortex-cluster-VIP+ TAC3+ Layer 3-5 GABAergic Neuron
